# cases

Organism: Homo sapiens
Source: Harmonizome dataset GeneRIF Biological Term Annotations
Set type: biological term
Association: gene-biological term associations from literature-supported statements describing functions of genes
Measurement: association by literature curation

Genes (1456):
ABCA1, ABCA3, ABCA4, ABCB1, ABCB11, ABCB4, ABCC2, ABCC5, ABCC8, ABCD1, ABCF2, ABCG2, ABL1, ACAD9, ACADS, ACAN, ACE, ACE2, ACP1, ACTA1, ACTB, ACTC1, ACTN4, ACVR1, ACVRL1,
ADAM12, ADAM33, ADAM8, ADAM9, ADAMTS13, ADCY5, ADD1, ADGRV1, ADH1B, ADH1C, ADIPOQ, ADIPOR1, ADIPOR2, ADSL, AFF3, AFP, AGRN, AGTR1, AGXT, AHR, AHSG, AIFM1, AIP, AIRE, AKR1B1,
AKR1C3, AKT1, AKT2, AKT3, ALAS2, ALB, ALCAM, ALDH1A1, ALDH1A2, ALDH3A1, ALDH7A1, ALG11, ALK, ALOX12B, AMACR, AMBP, AMH, AMN, ANGPTL3, ANGPTL4, ANK3, ANKH, ANKRD1, ANKRD55, ANO1,
ANO3, ANO5, ANOS1, ANTXR1, ANXA2, APBA1, APC, APEX1, APOA5, APOC2, APOC3, APOD, APOE, APP, AQP1, AQP2, AQP3, AQP4, AR, ARHGAP20, ARHGAP29, ARHGAP31, ARID1A, ARID5B, ARL11,
ARMC5, ARMS2, ARX, ASCL1, ASIP, ASXL1, ATF1, ATF3, ATL1, ATM, ATP13A2, ATP1A2, ATP2C1, ATP7B, ATXN1, ATXN2, ATXN3, AURKA, AURKB, AURKC, AXIN1, AZF1, B2M, BACE1, BAP1,
BAX, BBS10, BBS12, BCHE, BCL10, BCL11A, BCL2, BCL2L12, BCL6, BCR, BDNF, BIN1, BIRC5, BIRC7, BLNK, BMI1, BMP4, BMPR1A, BMPR2, BMX, BRAF, BRCA1, BRCA2, BRCA3, BRD2,
BSG, BTNL2, C1QTNF3, C4A, C9orf72, CA9, CACNA1A, CACNA1G, CACNA1S, CALB2, CALCA, CALM1, CALR, CANT1, CAPN3, CARD14, CARS1, CASP1, CASP3, CASP6, CASP8, CASR, CAV3, CBFA2T2, CBFA2T3,
CBFB, CBL, CBLIF, CBS, CCL1, CCL11, CCL2, CCL26, CCL5, CCM2, CCN6, CCNA2, CCND1, CCND2, CCND3, CCNH, CCR5, CCT3, CCT6A, CD160, CD163, CD177, CD19, CD200, CD209,
CD244, CD34, CD36, CD3D, CD4, CD40, CD40LG, CD44, CD46, CD55, CD58, CD59, CD82, CD86, CD99, CDC25B, CDC73, CDH1, CDH2, CDH23, CDK4, CDK6, CDKL5, CDKN1A, CDKN1B,
CDKN1C, CDKN2A, CDKN2B, CDKN2C, CDX2, CEACAM1, CEACAM5, CEACAM6, CEBPA, CEBPE, CENPH, CEP63, CERKL, CFH, CFHR3, CFI, CFLAR, CFTR, CGB3, CGB5, CHAT, CHD2, CHD7, CHEK2, CHGA,
CHIT1, CHM, CHRNA3, CHST14, CKM, CLCN2, CLDN1, CLDN2, CLDN4, CLDN7, CLECL1, CLIC1, CLIP2, CLLU1, CLU, CMIP, CNGB3, CNR1, CNR2, CNTFR, CNTNAP2, CNTNAP4, COL1A1, COL1A2, COL2A1,
COL3A1, COL4A1, COL4A2, COL4A6, COL6A1, COL6A2, COL6A3, COL6A4P1, COL7A1, COL8A2, COLQ, COMP, COMT, COPA, COQ2, COX7B, CPA6, CPB2, CPS1, CR1, CRB1, CREB3L1, CREBBP, CRH, CRHR1,
CRLF2, CRP, CRPPA, CRTC1, CRTC3, CSF1R, CSF3, CSF3R, CSH1, CTAG1B, CTAG2, CTCF, CTNNA3, CTNNB1, CTNNBIP1, CTNND1, CTRC, CTSA, CTSK, CTTN, CUL7, CUX1, CXADR, CXCL1, CXCL12,
CXCL14, CXCL8, CXCR2, CXCR4, CYBB, CYLD, CYP11B1, CYP11B2, CYP17A1, CYP19A1, CYP1A1, CYP1B1, CYP21A2, CYP2C19, CYP2C9, CYP2D6, CYP3A4, CYP3A43, CYP3A5, CYP3A7, CYP4Z1, CYP7B1, DAOA, DAPK1, DARS2,
DBH, DCAF17, DCAF6, DCN, DCXR, DDX5, DEFB1, DES, DHH, DICER1, DISC1, DKK1, DLG4, DLG5, DLK1, DLL1, DMBT1, DMD, DNM2, DNMT3A, DNMT3L, DOCK8, DPP4, DPYD, DRD2,
DRD4, DSCAM, DSP, DTD1, DTNBP1, DUOX2, DYNLRB2, DYSF, EBAG9, EDAR, EDN1, EDN3, EDNRB, EEF1A2, EFEMP1, EFHC1, EFNB1, EFNB2, EGFR, EHMT2, EIF2AK2, EIF2AK4, EIF3E, EIF4E, EIF4G2,
ELANE, ELN, ELOVL4, EMB, EML4, EMSY, ENAH, ENG, ENO2, EPB41L4B, EPCAM, EPHA2, EPHB2, EPHB4, EPM2A, EPO, EPOR, ERAP2, ERBB2, ERBB3, ERBB4, ERCC1, ERCC2, ERCC5, ERCC6,
ERG, ERVW-1, ESR1, ESR2, ETV4, ETV6, EVC, EVC2, EWSR1, EXT1, EXT2, EZH2, EZR, F11, F13A1, F2, F2R, F5, F8, F9, FAAH, FABP7, FAM161A, FAS, FASLG,
FASN, FAT1, FBN1, FBXO31, FBXW4, FBXW7, FCGR3A, FCN2, FCN3, FCRL3, FECH, FERMT1, FEV, FGA, FGF2, FGFR1, FGFR2, FGFR3, FGFR4, FH, FHIT, FHL1, FKBP1A, FKRP, FKTN,
FLCN, FLI1, FLNA, FLT1, FLT3, FMR1, FN1, FOLH1, FOLR1, FOS, FOXC1, FOXF1, FOXG1, FOXL2, FOXO1, FOXP2, FOXP3, FTO, FUS, FUT2, FUT4, FYN, FZD4, G6PD, GAA,
GAB2, GABRA1, GABRB1, GABRB3, GABRG2, GADD45A, GADD45B, GALNT3, GALT, GAN, GAS2L1, GATA2, GATA3, GATA6, GBA1, GC, GCGR, GCH1, GCK, GCLM, GDAP1, GDF15, GDF5, GDNF, GFAP,
GFRA1, GGH, GH1, GHRHR, GHRL, GJA1, GJA5, GJB1, GJB2, GJB6, GLI1, GLI3, GLIS2, GLRA1, GNAQ, GNAS, GNB3, GNE, GNG7, GNRH1, GNRHR, GOSR2, GP2, GPC3, GPHN,
GPR143, GPT, GREM1, GRIA1, GRIN2B, GRM1, GRM6, GRN, GSK3B, GSTA1, GSTM1, GSTM3, GSTO1, GSTO2, GSTP1, GSTT1, GTF2I, GUCY2D, GZMB, H19, HADHA, HAVCR2, HBA1, HBA2, HBB,
HBE1, HBG1, HBG2, HCK, HCN1, HCN2, HCN3, HCN4, HCRT, HCRTR1, HCRTR2, HESX1, HFE, HIC1, HIF1A, HLA-A, HLA-B, HLA-C, HLA-DQA1, HLA-DQB1, HLA-DRB1, HLA-E, HLA-G, HMCN1, HMGA1,
HMGA2, HMGB1, HMOX1, HNF1A, HNF1B, HNF4A, HOMEZ, HOXA13, HOXA9, HOXB13, HOXB3, HOXD3, HP, HPRT1, HR, HRAS, HRH4, HSD17B1, HSD17B2, HSPA4, HSPA5, HSPD1, HTR1B, HTR2A, HTRA1,
HTRA2, HTT, HYCC1, HYLS1, ICAM1, ID2, IDE, IDH1, IDH2, IFIH1, IFNAR2, IFNG, IFNK, IFNL3, IGF1, IGF1R, IGF2, IGF2BP3, IGF2R, IGFBP3, IGH, IGHMBP2, IGHV3-21, IKBKE, IKBKG,
IKZF1, IL10, IL12A, IL12B, IL12RB1, IL18, IL1A, IL1B, IL1R1, IL1RN, IL2, IL21R, IL22, IL23R, IL2RA, IL33, IL36RN, IL3RA, IL4R, IL6, IL6R, ILDR1, ILK, IMPDH1, INF2,
INS, INSR, IRAK4, IRF4, IRF6, IRGM, IRS4, ISL1, ITGA2B, ITGA3, ITGA8, ITGAL, ITGAM, ITGAX, ITGB1, ITGB2, ITGB3, ITGB4, JAG1, JAK1, JAK2, JTB, JUNB, JUP, KCNC2,
KCND3, KCNE1, KCNE2, KCNH2, KCNJ11, KCNJ2, KCNJ5, KCNQ1, KCNQ2, KCNV2, KDR, KIAA1549, KIF11, KIF1A, KIF1B, KIF7, KIFAP3, KIFBP, KIFC1, KIR2DL2, KIR2DL5A, KIR2DS1, KIR2DS2, KIR2DS3, KIR2DS5,
KISS1, KISS1R, KIT, KLF6, KLK2, KLK3, KLRK1, KMT2A, KMT2C, KMT2D, KRAS, KRIT1, KRT14, KRT19, KRT20, KRT5, KRT6A, KRT6B, KRT7, KRT75, L2HGDH, LAMC2, LAMP2, LARP4, LARP6,
LCN2, LCT, LDHC, LDLR, LDOC1, LEMD3, LEPR, LGALS3, LGALS7, LGALS8, LGALS9, LGR5, LHB, LHCGR, LIF, LILRB2, LIPC, LMBR1, LMNA, LMO2, LOC643387, LOC646506, LOX, LOXHD1, LOXL1,
LPA, LPL, LPP, LRRFIP1, LRRK2, LTA, LTBP2, LY6D, LY6E, LYN, MAGEA3, MAGEC1, MAGI2, MALT1, MAML2, MAP1LC3A, MAP2K1, MAPK1, MAPK14, MAPK3, MAPK8, MAPKAPK2, MAPT, MATN1, MBL2,
MC1R, MC4R, MCL1, MCM2, MCM3, MCM7, MDM2, MECP2, MEF2B, MEG3, MEIS1, MEN1, MERTK, MET, MFN2, MFSD8, MGMT, MICA, MICB, MID1, MIF, MIR143, MIR146A, MIR146B, MIR155,
MIR155HG, MIR196A2, MIR199A1, MIR199A2, MIR199B, MIR21, MIR219A2, MIR221, MIR222, MIR223, MIR335, MITF, MKI67, MKKS, MKS1, MLANA, MLF1, MLH1, MME, MMP1, MMP2, MMP21, MMP3, MMP9, MMS19,
MNX1, MPL, MPO, MRTFB, MS4A1, MSH2, MSH6, MSLN, MSMB, MST1, MST1R, MSX1, MT-ATP6, MT-ND3, MT-ND4, MT-TK, MT1A, MT2A, MTA1, MTCP1, MTFMT, MTHFD1, MTHFR, MTM1, MTMR14,
MTNR1A, MTOR, MTRR, MUC1, MUC16, MUC2, MUC4, MUC5AC, MUC6, MUC7, MUM1, MUSK, MUTYH, MVP, MXI1, MYB, MYBPC3, MYC, MYCN, MYD88, MYH3, MYH7, MYH9, MYO7A, MYOC,
MYOT, MYPN, NAB2, NAPSA, NAT2, NBN, NCAM1, NCF2, NCOA4, NCR1, NDE1, NDEL1, NDP, NEK6, NEWENTRY, NF1, NF2, NFIA, NFKB1, NFKBIA, NIPBL, NKX2-1, NKX2-5, NKX2-6, NLRP3,
NLRP7, NME1, NMNAT1, NNMT, NOD2, NOG, NOL4L, NOS2, NOS3, NOTCH1, NOTCH2, NOTCH3, NPC2, NPHS1, NPHS2, NPM1, NPPA, NPPB, NQO1, NR0B1, NR1H4, NR1I2, NR2E3, NR3C1, NR5A1,
NRAS, NRG1, NRXN3, NSD1, NTM, NTRK1, NTRK2, NTRK3, NUTM1, OCLN, ODAM, OGA, OGG1, OLFM4, OLIG2, ONECUT1, ONECUT2, OPA1, OPA3, OPRM1, OPTN, OR51E1, OR51E2, ORMDL3, OTX1,
OTX2, P2RX7, P3H2, PAGR1, PAH, PAK1, PALB2, PAPPA, PARK7, PARL, PARP1, PAX2, PAX3, PAX5, PAX6, PAX7, PAX8, PBRM1, PBX2, PCA3, PCARE, PCLAF, PCNA, PDCD1, PDCD10,
PDE4B, PDE4D, PDGFB, PDGFD, PDGFRA, PDGFRB, PDHB, PDPN, PDYN, PECAM1, PER3, PEX1, PGAP3, PGR, PHACTR1, PHB1, PHF6, PHKG2, PHOX2B, PICALM, PIGL, PIK3C3, PIK3CA, PIN1, PINK1,
PITX2, PKHD1, PKLR, PKP1, PKP2, PLA2G2A, PLA2G6, PLAC1, PLAG1, PLAU, PLAUR, PLCE1, PLCG1, PLCZ1, PLEC, PLIN2, PLXNA2, PML, PMS2, PNPLA2, POLB, POLE2, POLG, POMC, PON1,
PON2, POU1F1, POU2AF1, POU2F2, POU5F1, PPARG, PPBP, PRAME, PRDM1, PRDM16, PRF1, PRKCZ, PRKN, PRNP, PROC, PROK1, PROK2, PROKR1, PROKR2, PROM1, PROP1, PROZ, PRPH2, PRRT2, PRRX1,
PRSS1, PRSS2, PSEN1, PSEN2, PSMA6, PSMB9, PSMD10, PTCH1, PTEN, PTGS2, PTMA, PTPN1, PTPN11, PTPN22, PTPRN, PTS, PVALB, PWAR5, PYCARD, RAB18, RAB3GAP1, RAB3GAP2, RAD21, RAD51B, RAD51C,
RAD51D, RAF1, RAG1, RAG2, RAI1, RAN, RANBP2, RARA, RASSF1, RB1, RBBP7, RBP4, RBPJ, RDH12, RECK, REL, RELA, REST, RET, RETN, RIOX2, RLN1, RNASE3, RNF135, RNF213,
RNF8, RNU4ATAC, ROR1, RORA, ROS1, RP1, RP1L1, RPS26, RPS6KA6, RRM1, RRM2, RSF1, RTEL1, RTN3, RUNX1, RUNX2, RUNX3, RXRA, RYR1, RYR2, RYR3, S100A1, S100A2, S100A4, S100A6,
S100B, S100P, S1PR1, SACS, SALL2, SALL4, SATB1, SBDS, SCARB2, SCLT1, SCN1A, SCN1B, SCN2A, SCN4A, SCN5A, SDC1, SDC4, SDHA, SDHB, SDHD, SEC62, SELE, SELL, SELP, SEM1,
SENP1, SENP2, SEPTIN4, SEPTIN9, SERPINA1, SERPINA12, SERPINA6, SERPINB5, SERPINC1, SERPINE1, SETBP1, SF3B4, SFN, SFTPA1, SFTPC, SFTPD, SGK1, SH2D1A, SHANK3, SHC1, SHC2, SHH, SHOX, SIL1, SIX3,
SKP2, SLC12A3, SLC19A1, SLC19A3, SLC1A2, SLC1A3, SLC22A1, SLC22A12, SLC22A4, SLC25A13, SLC25A15, SLC26A4, SLC2A1, SLC2A2, SLC34A1, SLC34A2, SLC34A3, SLC4A11, SLC5A5, SLC6A3, SLC6A4, SLC6A8, SLC7A4, SLC7A5, SLC8A1,
SLC9A3, SLPI, SLX4, SMAD1, SMAD2, SMAD3, SMAD4, SMARCA2, SMARCA4, SMARCB1, SMC3, SMN1, SMN2, SNAI2, SNCA, SNCB, SNCG, SNX10, SOCS1, SOCS3, SOD1, SOD2, SOS1, SOST, SOX10,
SOX11, SOX18, SOX2, SOX5, SOX9, SP110, SPAST, SPG11, SPINK1, SPP1, SPRED1, SQLE, SQSTM1, SRA1, SRCAP, SRD5A1, SRD5A2, SRSF2, SRSF3, SRY, SSB, SSTR2, ST8SIA2, STAG2, STAR,
STAT1, STAT3, STAT4, STAT6, STK11, STOML2, STX16, STXBP1, SUGT1, SULT1A1, SURF1, SYK, SYNGAP1, SYNM, TAF15, TAGLN3, TARBP2, TARDBP, TBC1D32, TBK1, TBP, TBX1, TBX19, TBX21, TBX22,
TBX6, TBXT, TCF4, TCF7L2, TCL1A, TCOF1, TDRD7, TENT5C, TERC, TERT, TET1, TET2, TFAP2B, TFE3, TFF1, TFR2, TG, TGFB1, TGFBI, TGFBR1, TGFBR2, TGM2, TH, THAP1, THBD,
THBS1, THBS2, THBS4, THRB, THY1, TIMELESS, TIRAP, TKT, TKTL1, TLR3, TLR4, TLR9, TLX1, TLX3, TMEM216, TMEM67, TMPRSS6, TMSB10, TMSB4X, TNF, TNFAIP3, TNFRSF10A, TNFRSF10B, TNFRSF11B, TNFRSF1A,
TNFRSF1B, TNFRSF6B, TNFRSF8, TNFSF10, TNFSF11, TNFSF12, TNNC1, TNNI1, TNNI2, TNNI3, TNNT1, TNNT2, TOP2A, TOR1A, TP53, TP63, TP73, TPD52, TPH2, TPM1, TPM2, TPM3, TPO, TRA, TRB,
TREM1, TRIAP1, TRPM4, TRPV4, TSC2, TSEN54, TSG101, TSHR, TTC21B, TTC7A, TTF1, TTN, TTPA, TTR, TUBA1A, TUBB3, TUFT1, TYK2, TYMS, TYR, TYRP1, UBB, UBE2N, UBE2Q2, UBE2V2,
UCHL1, UGT1A1, UMOD, UNC13D, UPF3B, USB1, USH1C, USH2A, VAPB, VCAM1, VCP, VDR, VEGFA, VEGFC, VEGFD, VHL, VIL1, VKORC1, VPS13B, VPS35, VWF, WAS, WASF2, WDR36, WFDC2,
WFS1, WHRN, WNT1, WNT10A, WNT11, WNT2, WNT7A, WNT8B, WT1, XCE, XPC, XPO1, XRCC1, XRCC3, YWHAB, YWHAE, YY1, ZAP70, ZEB1, ZEB2, ZFHX3, ZFP57, ZFTA, ZIC1, ZIC2,
ZIC3, ZNF148, ZNF384, ZNF630, ZNF699, ZNF804A
